Organism: Homo sapiens
Source: Human Protein Atlas

Genes (281):
ZC3HC1, LATS2, ANAPC4, NCAPG2, MIS18A, NCAPD2, CCSAP, NEK9, CDC25B, DCLRE1A, EPB41L2, HAUS5, KNTC1, SNX9, BOD1, ZWILCH, TPR, DYNLT1, RAD21, TNKS, PAFAH1B1, NEK6, BUB1, KLHL42, KATNA1,
MISP, PIMREG, KIF2A, MAPRE2, NDC80, PDS5B, CCNA1, NEDD9, ANAPC16, KIF18B, SNX33, HAUS4, CLTA, MAPRE1, ANAPC5, SETDB2, CLASP1, CENPW, FBXO5, FIGN, NSMCE2, INCENP, SPC25, HAUS1, STAG1,
SPC24, PSRC1, DSN1, SGO1, CEP164, BABAM2, CLTC, HAUS7, NUF2, BUB1B, YTHDF2, REEP4, FSD1, ARL8A, SPICE1, BUB3, HELLS, DYRK3, CCNB1, SMC1A, CCNA2, CCNG1, TRIOBP, CETN3, CENPE,
DYNC1LI1, LMLN, BRSK2, CUL3, VRK1, ARHGEF2, CDT1, PLK5, EML3, CDK1, SMC4, STOX1, ZNF830, PDS5A, CIT, STAG2, TENT4B, LZTS2, BOD1L2, USP16, CENPS, SPOUT1, PTTG1, ANAPC1, CENPT,
AURKB, TEX14, MAD2L2, NEK1, NDE1, TERF1, CDC6, ASPM, EML4, MIS18BP1, TXNL4A, ERCC6L, HMGA2, USP9X, KLHL22, CDC25C, EPB41, NUP37, GNAI1, KNSTRN, KLHL9, E4F1, MAD2L1, CETN2, NUDC,
WEE1, MPLKIP, HAUS2, CDCA5, ENSA, RBBP8, ZNRD2, NUSAP1, GOLGA2, RNF8, SKA3, CDC16, NCAPG, ANAPC7, MAU2, UBE2I, AURKA, KLHL21, NEK4, ANAPC13, KIFC1, TPX2, ANLN, CDK3, INTS13,
HAUS6, KLHL13, KIF23, LATS1, NCAPD3, RUVBL1, NSUN2, NEK3, MIS12, DCDC1, CDC23, ANAPC11, NR3C1, CENPC, CKAP5, ANAPC2, CCNB2, BORA, BIRC6, OIP5, RPS3, SDE2, CTDP1, SMC3, SKA1,
DYNC1H1, GPSM2, CEP63, CDCA2, PMF1, ANAPC10, KIF2B, DCTN3, ANKRD53, ARPP19, KATNB1, HAUS3, SPDL1, SMC5, MASTL, RCC2, HNRNPU, ABRAXAS2, ZNF207, NRDE2, CDK2, CDC25A, TIPIN, SAPCD2, KIF11,
MAP9, LRRCC1, MTCL2, USP44, FBXL7, REEP3, NCAPH, MAD1L1, SIRT2, NSL1, MCMBP, CENPV, CDCA8, FZR1, ANKLE2, SACK1D, CCNF, NEDD1, DIS3L2, PLK1, CDC20, CENPX, CHEK2, CENPA, CCNG2,
CDC26, TIMELESS, ZWINT, BABAM1, KLHL18, BIRC5, SEPTIN7, PHF13, CSNK1A1, HAUS8, DYNLT3, HEPACAM2, CD2AP, PPP2R2D, RAN, CHFR, ITGB3BP, KNL1, CEP55, KMT5A, TPPP, WASL, USP37, SEPTIN2, KIF20B,
MTCL1, SMC2, AURKC, NUP43, ANAPC15, TTC28, SPAG5, BRCC3, INO80, RAE1, NUMA1, RCC1, MARK4, SEH1L, CDCA3, JTB, ZW10, SKA2, KIF2C, DCTN1, SNX18, CLASP2, WAPL, CCNK, CETN1,
TACC3, MAPRE3, UBE2C, CENPF, NEK2, ACTR8

Gene class: Mitosis
